# cardiac muscle tissue development

Organism: Homo sapiens
Source: miEAA, miRPathDB GO Biological process mature

microRNAs (44):
hsa-miR-1-3p hsa-miR-101-3p hsa-miR-106a-5p hsa-miR-125a-5p hsa-miR-130a-3p hsa-miR-130b-3p hsa-miR-140-5p hsa-miR-141-3p hsa-miR-144-3p hsa-miR-146a-5p hsa-miR-152-3p hsa-miR-155-5p hsa-miR-15b-5p hsa-miR-181a-5p hsa-miR-196b-5p hsa-miR-199a-3p hsa-miR-199a-5p hsa-miR-19a-3p hsa-miR-19b-3p hsa-miR-200a-3p hsa-miR-200b-3p hsa-miR-200c-3p hsa-miR-203a-3p hsa-miR-204-5p hsa-miR-205-5p
hsa-miR-206 hsa-miR-21-5p hsa-miR-22-3p hsa-miR-26a-5p hsa-miR-296-5p hsa-miR-29a-3p hsa-miR-29b-3p hsa-miR-34a-3p hsa-miR-34a-5p hsa-miR-34c-5p hsa-miR-422a hsa-miR-424-5p hsa-miR-495-3p hsa-miR-497-5p hsa-miR-574-3p hsa-miR-630 hsa-miR-6761-3p hsa-miR-9-3p hsa-miR-9-5p
